regulation of lipid kinase activity
Mus musculus, Gene Ontology annotations

Any process that modulates the frequency, rate or extent of lipid kinase activity, the catalysis of the transfer of a phosphate group, usually from ATP, to a simple or complex lipid.

Identifier: GO:0043550
Parent terms: is a regulation of kinase activity
Child terms with annotated genes: positive regulation of lipid kinase activity (1)
Aspect: biological process
Evidence codes: IMP mutant phenotype; ISO sequence orthology; ISS sequence or structural similarity

Genes annotated directly (4):
- Rbl2 (RB transcriptional corepressor like 2): involved in, ISO
- Nrbf2 (nuclear receptor binding factor 2): involved in, IMP PMID:24849286
- Rb1 (RB transcriptional corepressor 1): involved in, ISS; ISO
- Rbl1 (RB transcriptional corepressor like 1): involved in, ISO

Further genes annotated to more specific terms (1):
Eef1a2
